arthrogryposis multiplex congenita-5
Danio rerio, Alliance of Genome Resources disease annotations

An arthrogryposis multiplex congenita that has material basis in homozygous or compound heterozygous mutation in the TOR1A gene on chromosome 9q34.

Identifier: DOID:0080981
Synonyms: AMC5
Parent terms: is a arthrogryposis multiplex congenita
Evidence codes: IEA electronic annotation

Associated genes (2):
- tor1l3 (torsin family 1 like 3): implicated via orthology, IEA based on TOR1A (Hsa)
- tor1l1 (torsin family 1 like 1): implicated via orthology, IEA based on TOR1A (Hsa)
